# Borjeson-Forssman-Lehmann Syndrome

Organism: Homo sapiens
Source: Harmonizome dataset DisGeNET Gene-Disease Associations
Set type: disease
Association: gene-disease associations curated from genetic association studies
Measurement: genetic association by data aggregation from genome-wide association and other genetic association studies

An X-linked disease that is characterized by intellectual disability, truncal obesity, seizures, hypogonadism, developmental delay, distinctive facial features, tapered fingers and short toes and has_material_basis_in X-linked recessive inheritance of mutations in the PHF6 gene. (Human Disease Ontology, DOID_0050681)

Genes (9):
ABCG2 ARHGEF6 DLG3 FGF13 HPRT1 PAK3 PHF6 RASGRF1 SOS1

Link: https://www.disgenet.org/browser/0/1/0/C0265339
